Schmidtea mediterranea: curated Gene Ontology annotations
Source: UniProt-GOA
Evidence codes: IDA direct assay; IMP mutant phenotype; ISS sequence or structural similarity

extracellular region (cellular component, GO:0005576)
- notum (Palmitoleoyl-protein carboxylesterase NOTUM): located in, ISS

nucleus (cellular component, GO:0005634)
- NCOA5 (Nuclear receptor coactivator 5): located in, ISS

palmitoleyl hydrolase activity (molecular function, GO:1990699)
- notum: enables, ISS

cilium movement involved in cell motility (biological process, GO:0060294)
- wdr-1 (Cilia- and flagella-associated protein 52): involved in, IMP PMID:33139725
- CFAP45 (Cilia- and flagella-associated protein 45): involved in, IMP PMID:33139725

eye photoreceptor cell development (biological process, GO:0042462)
- A5Y5A4 (Nanos-type domain-containing protein): involved in, IDA PMID:17390146

negative regulation of Wnt signaling pathway (biological process, GO:0030178)
- notum: involved in, ISS

protein depalmitoleylation (biological process, GO:1990697)
- notum: involved in, ISS

regeneration (biological process, GO:0031099)
- NCOA5: involved in, IMP PMID:24268775

stem cell population maintenance (biological process, GO:0019827)
- NCOA5: involved in, IMP PMID:24268775
